GO term: cellular response to acadesine
Species: Homo sapiens
Database: Gene Ontology annotations
Description: Any process that results in a change in state or activity of a cell (in terms of movement, secretion, enzyme production, gene expression, etc.) as a result of an acadesine stimulus.
Identifier: GO:1904102
Parent terms: is a cellular response to nitrogen compound; is a cellular response to oxygen-containing compound; is a response to acadesine
Aspect: biological process
Evidence codes: IEA electronic annotation

Genes annotated directly (1):
- PDX1 (pancreatic and duodenal homeobox 1): involved in, IEA
